Organism: Sus scrofa
Source: Gene Ontology annotations
Aspect: biological process
Evidence codes: IEA electronic annotation; ISS sequence or structural similarity

Genes annotated directly (1):
- SLC28A1 (solute carrier family 28 member 1): involved in, IEA; ISS

GO term: nucleoside import across plasma membrane
The directed movement of nucleoside from outside of a cell, across the plasma membrane and into the cytosol.
Identifier: GO:0180015
Parent terms: is a import across plasma membrane; is a nucleoside transmembrane transport
